MP_INCREASED_SUSCEPTIBILITY_TO_INDUCED_ARTHRITIS
Mus musculus, MSigDB 2026.2.Mm, Mammalian Phenotype Ontology

more likely to be stricken with changes in the synovial membranes and thickening of articular structures, widespread degeneration of the collagen fibers in connective tissues, and by atrophy and rarefaction of bony structures that are induced by inflammatory responses caused by chemical or mechanical agents

Exact source: MP:0003724

Members (34):
Fcgr2b, Mir140, Edil3, Tlr4, Lrp3, Clec4a2, Cd44, Tnfsf10, Cd200, Fpr2, Il27ra, Cytl1, Selp, Tmem178, Lgals9, Pglyrp1, Cd274, Il6st, Pparg, Il1r2, Ffar2, Ighm, Cd59a, Il1r1, C1qtnf3,
Pecam1, Dusp1, Zap70, Nudt7, Sod3, Ifngr1, C1qtnf6, Socs3, Ash1l
